Organism: Mus musculus
Source: CellMarker 2.0
Tissue: Breast
Condition: Breast Cancer

Marker genes (7):
- Ly6g (lymphocyte antigen 6 family member G): experiment (PMID 31044053)
- Mmp8 (matrix metallopeptidase 8): experiment (PMID 32931746)
- Mmp9 (matrix metallopeptidase 9): experiment (PMID 32931746)
- Prok2 (prokineticin 2): experiment (PMID 32931746)
- S100a8 (S100 calcium binding protein A8 (calgranulin A)): experiment (PMID 32931746)
- S100a9 (S100 calcium binding protein A9 (calgranulin B)): experiment (PMID 32931746, 34030676)
- Vegfa (vascular endothelial growth factor A): experiment (PMID 32931746)

Cell type: Neutrophil, Breast, Breast Cancer
Cell Ontology: CL:0000775
Papers: Tumor-secreted extracellular vesicles promote the activation of cancer-associated fibroblasts via the transfer of microRNA-125b. Journal of extracellular vesicles 2019 (PMID 31044053) | Cell-Autonomous versus Systemic Akt Isoform Deletions Uncovered New Roles for Akt1 and Akt2 in Breast Cancer. Molecular cell 2020 (PMID 32931746) | Single-cell transcriptomics reveals the effect of PD-L1/TGF-β blockade on the tumor microenvironment. BMC biology 2021 (PMID 34030676)
